Organism: Canis lupus familiaris
Source: Gene Ontology annotations
Aspect: molecular function
Evidence codes: IEA electronic annotation

Genes annotated directly (1):
- LDHD: enables, IEA

Further genes annotated to more specific terms (20):
A0A8I3N021, A0A8I3N502, A0A8I3NG07, A0A8I3NLM8, A0A8I3NTQ0, A0A8I3NU98, A0A8I3P7U6, A0A8I3PQX3, A0A8I3PX09, A0A8I3Q8U0, A0A8I3RTH1, A0A8I3S1C9, A0A8I3S5T9, LDHAL6B, LDHB, LDHC, LOC100684709, LOC490690, LOC609911, UEVLD

GO term: lactate dehydrogenase activity
Catalysis of the reaction: lactate + NAD+ = H+ + NADH + pyruvate.
Identifier: GO:0004457
Parent terms: is a oxidoreductase activity, acting on CH-OH group of donors
Child terms with annotated genes: D-lactate dehydrogenase activity (1); L-lactate dehydrogenase activity (20)
